Curated Gene Ontology annotations of one organism
Evidence codes: EXP inferred from experiment; IDA direct assay; ISS sequence or structural similarity

Ragulator complex (cellular component, GO:0071986)
- Q4PM15 (Ragulator complex protein LAMTOR5 homolog): part of, ISS

cytoplasm (cellular component, GO:0005737)
- RpS21 (Small ribosomal subunit protein eS21): located in, ISS
- RpS29 (Small ribosomal subunit protein uS14): located in, ISS
- RpL36 (Large ribosomal subunit protein eL36): located in, ISS

cytosolic small ribosomal subunit (cellular component, GO:0022627)
- RpS29: part of, ISS

extracellular region (cellular component, GO:0005576)
- IscW_ISCW006596 (Domesticated amidase effector 2): located in, EXP PMID:33306955
- ISCW002113 (Antimicrobial peptide microplusin): located in, ISS
- IscW_ISCW018603 (Salivary cystatin-L): located in, IDA PMID:16772304; located in, ISS
- Q5Q995 (Protein KRTCAP2 homolog): located in, IDA PMID:16431279
- Q8MVA6 (Antimicrobial peptide ISAMP): located in, IDA PMID:19852941
- IscW_ISCW009460 (Ixodegrin-like peptide): located in, ISS
- Q4PMX3 (Ixodegrin-like peptide): located in, ISS

lysosome (cellular component, GO:0005764)
- Q4PM15: located in, ISS

nucleolus (cellular component, GO:0005730)
- Q4PMC9 (RNA-binding protein pno1): located in, ISS

ribosome (cellular component, GO:0005840)
- RpS29: part of, ISS

rough endoplasmic reticulum (cellular component, GO:0005791)
- RpS21: located in, ISS
- RpS29: located in, ISS

cellular response to amino acid stimulus (biological process, GO:0071230)
- Q4PM15: involved in, ISS

cytoplasmic translation (biological process, GO:0002181)
- RpS29: involved in, ISS

defense response to Gram-positive bacterium (biological process, GO:0050830)
- ISCW002113: involved in, ISS

defense response to bacterium (biological process, GO:0042742)
- Q8MVA6: involved in, IDA PMID:19852941

defense response to fungus (biological process, GO:0050832)
- ISCW002113: involved in, ISS

microtubule severing (biological process, GO:0051013)
- spas (Spastin): involved in, ISS

positive regulation of TOR signaling (biological process, GO:0032008)
- Q4PM15: involved in, ISS

protein localization to lysosome (biological process, GO:0061462)
- Q4PM15: involved in, ISS

protein maturation (biological process, GO:0051604)
- Qptc (Glutaminyl-peptide cyclotransferase): involved in, IDA PMID:23770496; involved in, IDA PMID:24598748
- ISCW023049 (Probable cytosolic iron-sulfur protein assembly protein CIAO1 homolog): involved in, ISS

regulation of cell size (biological process, GO:0008361)
- Q4PM15: involved in, ISS

copper chaperone activity (molecular function, GO:0016531)
- ISCW002113: enables, ISS

cysteine-type endopeptidase inhibitor activity (molecular function, GO:0004869)
- IscW_ISCW018602 (Salivary cystatin-L2): enables, IDA PMID:20545851
- IscW_ISCW018603: enables, IDA PMID:20545851

glutaminyl-peptide cyclotransferase activity (molecular function, GO:0016603)
- Qptc: enables, IDA PMID:24598748; enables, IDA PMID:23770496

guanyl-nucleotide exchange factor activity (molecular function, GO:0005085)
- Q4PM15: contributes to, ISS

iron ion binding (molecular function, GO:0005506)
- ISCW002113: enables, ISS

metal chelating activity (molecular function, GO:0046911)
- ISCW002113: enables, ISS

microtubule binding (molecular function, GO:0008017)
- spas: enables, ISS

microtubule severing ATPase activity (molecular function, GO:0008568)
- spas: enables, ISS

molecular adaptor activity (molecular function, GO:0060090)
- Q4PM15: contributes to, ISS

zinc ion binding (molecular function, GO:0008270)
- RpS29: enables, ISS
- Qptc: enables, IDA PMID:24598748

Organism: Ixodes scapularis
